Organism: Danio rerio
Source: Alliance of Genome Resources disease annotations
Evidence codes: IEA electronic annotation

Associated genes (2):
- sypa (synaptophysin a): implicated via orthology, IEA based on SYP (Hsa)
- sypb (synaptophysin b): implicated via orthology, IEA based on SYP (Hsa)

Disease: non-syndromic X-linked intellectual disability 96
A non-syndromic X-linked intellectual disability characterized by mild to moderate intellectual disability that has material basis in hemizygous mutation in SYP on chromosome Xp11.23.
Identifier: DOID:0112035
Synonyms: INTELLECTUAL DISABILITY, X-LINKED 96; MRX96; XLID96; X-linked intellectual developmental disorder 96; X-linked mental retardation 96
Parent terms: is a non-syndromic X-linked intellectual disability; is a X-linked recessive disease
